glutaminyl-tRNA aminoacylation
Candida tropicalis MYA-3404, Gene Ontology annotations

The process of coupling glutamine to glutaminyl-tRNA, catalyzed by glutaminyl-tRNA synthetase. The glutaminyl-tRNA synthetase is a class-I synthetase. The activated amino acid is transferred to the 2'-OH group of a glutamine-accetping tRNA. The 2'-O-aminoacyl-tRNA will ultimately migrate to the 3' position via transesterification.

Identifier: GO:0006425
Parent terms: is a tRNA aminoacylation for protein translation
Aspect: biological process
Evidence codes: IEA electronic annotation

Genes annotated directly (1):
- GLN4 (glutamine--tRNA ligase): acts upstream of or within, IEA
